Organism: Arabidopsis thaliana
Source: Plant Cistrome DAP-seq (O'Malley et al. 2016)
Assay: DAP-seq on PCR-amplified, unmethylated leaf genomic DNA
Peaks: 7767
Target rule: peak summit from 1,000 bp upstream to 200 bp downstream of the gene start

Genes with a peak near their start (2748):
AAC2, AATP1, ABA2, ABA4, ABCB15, ABCB6, ABCC13, ABCC3, ABCC4, ABCE1, ABCG1, ABCG14, ABCG33, ABCG9, ABCI14, ABCI17, ACA1, ACA2, ACBP1, ACD32.1, ACHT5, ACI1, ACO1, ACR8, ACS,
ACS7, ADF10, ADF5, ADR1-L2, AFB4, AGD9, AGF2, AGL15, AGL18, AGL24, AGL61, AGL62, AGL71, AGO10, AGO3, AGP27, AGP31, AHL18, AIRP1, AIRP2, AKINBETA1, AL7, ALDH2B4, ALE1, ALIS1,
ALL1, alpha-ADR, AMY3, ANNAT4, ANNAT7, AOX2, AP2, APC8, APK3, APL4, APRL6, APS2, APS3, AR401, ARAB-1, AREB3, ARI12, ARIA, ARK3, ARL2, ARLA1B, ARLA1D, ARO1, ARO4, ARR15,
ASD2, ASHH1, ASIL2, ASP1, AT-HSFA7B, AT-HSFB2B, AT1G01500, AT1G01830, AT1G01840, AT1G02260, AT1G02470, AT1G02480, AT1G02610, AT1G02710, AT1G03040, AT1G03280, AT1G03320, AT1G03365, AT1G03620, AT1G03730, AT1G03890, AT1G04330, AT1G04430, AT1G04500, AT1G04501,
AT1G04660, AT1G04684, AT1G04990, AT1G05310, AT1G05320, AT1G05640, AT1G05650, AT1G05910, AT1G06020, AT1G06340, AT1G06360, AT1G06440, AT1G06450, AT1G06550, AT1G06560, AT1G06840, AT1G07120, AT1G07200, AT1G07210, AT1G07300, AT1G07473, AT1G07476, AT1G07520, AT1G07650, AT1G07700,
AT1G07850, AT1G08050, AT1G08165, AT1G08315, AT1G08670, AT1G08760, AT1G08890, AT1G08940, AT1G09040, AT1G09400, AT1G09410, AT1G09510, AT1G09520, AT1G09575, AT1G09645, AT1G09665, AT1G10120, AT1G10610, AT1G10750, AT1G11030, AT1G11185, AT1G11470, AT1G11550, AT1G11820, AT1G11925,
AT1G12000, AT1G12760, AT1G13040, AT1G13195, AT1G13200, AT1G13230, AT1G13360, AT1G13380, AT1G13480, AT1G13485, AT1G13605, AT1G13670, AT1G13810, AT1G13920, AT1G14040, AT1G14480, AT1G14518, AT1G14590, AT1G14770, AT1G14820, AT1G14910, AT1G15060, AT1G15090, AT1G15240, AT1G15330,
AT1G15420, AT1G15430, AT1G15450, AT1G16022, AT1G16310, AT1G16635, AT1G16650, AT1G16670, AT1G16680, AT1G16750, AT1G16760, AT1G16905, AT1G17340, AT1G17930, AT1G18070, AT1G18210, AT1G18460, AT1G18660, AT1G18720, AT1G18770, AT1G18773, AT1G18871, AT1G19010, AT1G19160, AT1G19170,
AT1G19330, AT1G19340, AT1G19370, AT1G19450, AT1G19600, AT1G19880, AT1G19930, AT1G20360, AT1G20410, AT1G20530, AT1G20550, AT1G20690, AT1G20800, AT1G20810, AT1G20823, AT1G20910, AT1G21050, AT1G21090, AT1G21140, AT1G21327, AT1G21520, AT1G21528, AT1G21660, AT1G21740, AT1G21800,
AT1G21810, AT1G21835, AT1G22065, AT1G22110, AT1G22230, AT1G22440, AT1G22810, AT1G22830, AT1G22890, AT1G22970, AT1G23074, AT1G24095, AT1G24650, AT1G25320, AT1G25500, AT1G25530, AT1G26190, AT1G26380, AT1G26558, AT1G26590, AT1G26680, AT1G26790, AT1G26930, AT1G26970, AT1G27120,
AT1G27135, AT1G27170, AT1G27200, AT1G27330, AT1G27690, AT1G27752, AT1G27900, AT1G28000, AT1G28060, AT1G28080, AT1G28090, AT1G28100, AT1G28160, AT1G28190, AT1G28395, AT1G28400, AT1G28930, AT1G28940, AT1G28950, AT1G29290, AT1G29310, AT1G29520, AT1G29730, AT1G29785, AT1G29790,
AT1G29850, AT1G29965, AT1G30016, AT1G30250, AT1G30600, AT1G30780, AT1G30930, AT1G31250, AT1G31310, AT1G31440, AT1G31485, AT1G31772, AT1G32030, AT1G32928, AT1G33170, AT1G33360, AT1G33475, AT1G33607, AT1G33680, AT1G33760, AT1G33830, AT1G33900, AT1G33950, AT1G34320, AT1G34640,
AT1G35537, AT1G35780, AT1G36070, AT1G36095, AT1G36350, AT1G36920, AT1G36942, AT1G36970, AT1G43910, AT1G44020, AT1G44542, AT1G44608, AT1G44740, AT1G45170, AT1G45180, AT1G47278, AT1G47395, AT1G48170, AT1G48200, AT1G48210, AT1G48220, AT1G48530, AT1G48540, AT1G48780, AT1G48840,
AT1G49230, AT1G49360, AT1G49840, AT1G50020, AT1G50100, AT1G50110, AT1G50190, AT1G50325, AT1G50440, AT1G50470, AT1G50570, AT1G50820, AT1G50830, AT1G50980, AT1G51130, AT1G51300, AT1G51340, AT1G51355, AT1G51405, AT1G51520, AT1G51538, AT1G51645, AT1G52140, AT1G52315, AT1G52320,
AT1G52565, AT1G52820, AT1G53050, AT1G53163, AT1G53430, AT1G53625, AT1G53980, AT1G54460, AT1G54700, AT1G54820, AT1G55200, AT1G55210, AT1G55265, AT1G55290, AT1G55475, AT1G55660, AT1G55680, AT1G55800, AT1G55840, AT1G55950, AT1G56418, AT1G56660, AT1G57610, AT1G57613, AT1G57710,
AT1G57720, AT1G57790, AT1G58060, AT1G58070, AT1G58110, AT1G58242, AT1G58400, AT1G58420, AT1G58590, AT1G58602, AT1G59453, AT1G60230, AT1G61090, AT1G61095, AT1G61105, AT1G61165, AT1G61350, AT1G61600, AT1G61760, AT1G62030, AT1G62045, AT1G62085, AT1G62120, AT1G62250, AT1G62270,
AT1G62350, AT1G62880, AT1G63070, AT1G63110, AT1G63295, AT1G63300, AT1G63410, AT1G63510, AT1G63520, AT1G63720, AT1G63960, AT1G64235, AT1G64290, AT1G64310, AT1G64355, AT1G64700, AT1G64920, AT1G65780, AT1G65810, AT1G65830, AT1G66173, AT1G66420, AT1G66500, AT1G66610, AT1G66760,
AT1G67150, AT1G67310, AT1G67325, AT1G67330, AT1G67340, AT1G67410, AT1G67420, AT1G67590, AT1G67623, AT1G67720, AT1G67800, AT1G67930, AT1G68070, AT1G68220, AT1G68400, AT1G68430, AT1G68585, AT1G68780, AT1G68920, AT1G68940, AT1G68945, AT1G69290, AT1G69350, AT1G69420, AT1G69572,
AT1G69580, AT1G69610, AT1G69790, AT1G69910, AT1G69990, AT1G70110, AT1G70120, AT1G70130, AT1G70185, AT1G70250, AT1G70280, AT1G70340, AT1G70380, AT1G70390, AT1G70630, AT1G70944, AT1G70970, AT1G70985, AT1G71360, AT1G71420, AT1G71430, AT1G71690, AT1G71695, AT1G71810, AT1G71828,
AT1G71870, AT1G72140, AT1G72210, AT1G72416, AT1G72570, AT1G72960, AT1G73066, AT1G73180, AT1G73380, AT1G73740, AT1G73875, AT1G74010, AT1G74510, AT1G74545, AT1G74790, AT1G75260, AT1G75717, AT1G75760, AT1G75800, AT1G76140, AT1G76190, AT1G76250, AT1G76360, AT1G76380, AT1G76405,
AT1G76460, AT1G76610, AT1G76660, AT1G76800, AT1G76994, AT1G77020, AT1G77400, AT1G77405, AT1G77480, AT1G77810, AT1G77830, AT1G77840, AT1G77885, AT1G77890, AT1G77940, AT1G78110, AT1G78500, AT1G78730, AT1G78820, AT1G79030, AT1G79420, AT1G79480, AT1G80120, AT1G80140, AT1G80220,
AT1G80245, AT1G80450, AT1G80620, AT1G80640, AT1G80810, AT1G80831, AT2G01023, AT2G01210, AT2G01275, AT2G01410, AT2G01422, AT2G01780, AT2G01820, AT2G01913, AT2G01970, AT2G02880, AT2G03250, AT2G03470, AT2G03630, AT2G03780, AT2G03810, AT2G03821, AT2G03822, AT2G03933, AT2G03955,
AT2G04037, AT2G04050, AT2G04305, AT2G04675, AT2G05294, AT2G05330, AT2G05420, AT2G05500, AT2G05510, AT2G05580, AT2G05760, AT2G06562, AT2G07687, AT2G10537, AT2G10940, AT2G11620, AT2G11623, AT2G11626, AT2G11890, AT2G13295, AT2G13900, AT2G14060, AT2G14270, AT2G14288, AT2G14289,
AT2G14690, AT2G14692, AT2G14830, AT2G14900, AT2G15170, AT2G15240, AT2G15270, AT2G15320, AT2G15730, AT2G15900, AT2G16005, AT2G16019, AT2G16020, AT2G16200, AT2G16594, AT2G16880, AT2G16881, AT2G17540, AT2G17650, AT2G17880, AT2G18180, AT2G18570, AT2G18590, AT2G18750, AT2G18770,
AT2G18780, AT2G18876, AT2G18910, AT2G19010, AT2G19350, AT2G19440, AT2G19540, AT2G19572, AT2G19700, AT2G19710, AT2G19850, AT2G19910, AT2G20010, AT2G20100, AT2G20463, AT2G20721, AT2G20722, AT2G20723, AT2G20725, AT2G20740, AT2G20830, AT2G20835, AT2G21080, AT2G21670, AT2G21680,
AT2G21810, AT2G21920, AT2G22070, AT2G22160, AT2G22345, AT2G22482, AT2G22520, AT2G22730, AT2G22900, AT2G22941, AT2G22960, AT2G23360, AT2G23520, AT2G23700, AT2G23780, AT2G23790, AT2G24140, AT2G24230, AT2G24700, AT2G24755, AT2G24880, AT2G25070, AT2G25220, AT2G25460, AT2G25480,
AT2G25690, AT2G25790, AT2G26030, AT2G26190, AT2G26380, AT2G26440, AT2G27060, AT2G27090, AT2G27130, AT2G27310, AT2G27402, AT2G27560, AT2G27650, AT2G28140, AT2G28270, AT2G28410, AT2G28480, AT2G28690, AT2G28810, AT2G28870, AT2G29320, AT2G29810, AT2G30032, AT2G30350, AT2G30362,
AT2G30380, AT2G30450, AT2G30540, AT2G30620, AT2G30650, AT2G30700, AT2G30940, AT2G30960, AT2G31005, AT2G31010, AT2G31110, AT2G31210, AT2G31345, AT2G31710, AT2G31820, AT2G31940, AT2G32000, AT2G32190, AT2G32210, AT2G32240, AT2G32280, AT2G32310, AT2G32487, AT2G32650, AT2G32850,
AT2G32885, AT2G33720, AT2G33840, AT2G34140, AT2G34150, AT2G34200, AT2G34224, AT2G34230, AT2G34240, AT2G34290, AT2G34340, AT2G34400, AT2G34460, AT2G34670, AT2G34950, AT2G35170, AT2G35360, AT2G35540, AT2G35733, AT2G35736, AT2G35820, AT2G35880, AT2G36340, AT2G36410, AT2G36500,
AT2G36570, AT2G36600, AT2G36632, AT2G36650, AT2G37050, AT2G37100, AT2G37150, AT2G37160, AT2G37200, AT2G37910, AT2G38150, AT2G38370, AT2G38410, AT2G38420, AT2G38510, AT2G38920, AT2G39490, AT2G39500, AT2G39710, AT2G39790, AT2G40081, AT2G40110, AT2G40116, AT2G40120, AT2G40233,
AT2G40260, AT2G40390, AT2G40590, AT2G40745, AT2G40760, AT2G40770, AT2G40820, AT2G41330, AT2G41390, AT2G41451, AT2G41550, AT2G41640, AT2G41905, AT2G42030, AT2G42040, AT2G42140, AT2G42360, AT2G42900, AT2G42970, AT2G42975, AT2G43120, AT2G43230, AT2G43340, AT2G43795, AT2G43945,
AT2G44000, AT2G44210, AT2G44220, AT2G44700, AT2G44760, AT2G44800, AT2G45300, AT2G45460, AT2G45590, AT2G45600, AT2G46200, AT2G46250, AT2G46380, AT2G46455, AT2G46460, AT2G46567, AT2G46630, AT2G46810, AT2G46890, AT2G46900, AT2G47120, AT2G47250, AT2G47790, AT2G47960, AT2G48020,
AT3G01310, AT3G01450, AT3G01490, AT3G01660, AT3G01690, AT3G01750, AT3G01810, AT3G02070, AT3G02120, AT3G02220, AT3G02300, AT3G02490, AT3G02770, AT3G02910, AT3G03150, AT3G03570, AT3G03770, AT3G03828, AT3G04050, AT3G04300, AT3G04545, AT3G04550, AT3G04590, AT3G04600, AT3G04960,
AT3G05050, AT3G05230, AT3G05320, AT3G05327, AT3G05570, AT3G05725, AT3G05755, AT3G05900, AT3G06090, AT3G06142, AT3G06150, AT3G06455, AT3G06590, AT3G06620, AT3G06750, AT3G06778, AT3G07290, AT3G07320, AT3G07500, AT3G07540, AT3G07568, AT3G07690, AT3G07790, AT3G08030, AT3G08610,
AT3G08620, AT3G08660, AT3G08943, AT3G08947, AT3G09310, AT3G09360, AT3G09505, AT3G09970, AT3G10015, AT3G10330, AT3G10930, AT3G11230, AT3G11385, AT3G11773, AT3G11830, AT3G11860, AT3G11930, AT3G12180, AT3G12730, AT3G12840, AT3G12950, AT3G13000, AT3G13180, AT3G13480, AT3G13630,
AT3G13650, AT3G13770, AT3G13900, AT3G13930, AT3G13990, AT3G14170, AT3G14185, AT3G14190, AT3G14260, AT3G14430, AT3G14780, AT3G14860, AT3G15357, AT3G15395, AT3G15420, AT3G15430, AT3G15800, AT3G15870, AT3G15970, AT3G16020, AT3G16070, AT3G16220, AT3G16230, AT3G16280, AT3G16800,
AT3G16970, AT3G17080, AT3G17155, AT3G17270, AT3G17490, AT3G17500, AT3G17740, AT3G17750, AT3G17800, AT3G17900, AT3G17920, AT3G17940, AT3G17950, AT3G18020, AT3G18230, AT3G18420, AT3G18470, AT3G18640, AT3G18773, AT3G18900, AT3G18940, AT3G19030, AT3G19035, AT3G19100, AT3G19790,
AT3G19800, AT3G20015, AT3G20180, AT3G20200, AT3G20370, AT3G20380, AT3G20490, AT3G20730, AT3G21080, AT3G21410, AT3G21600, AT3G21650, AT3G21770, AT3G21810, AT3G22022, AT3G22072, AT3G22160, AT3G22275, AT3G22440, AT3G22510, AT3G22520, AT3G22670, AT3G22720, AT3G22723, AT3G22850,
AT3G22968, AT3G22970, AT3G23190, AT3G23200, AT3G23300, AT3G23420, AT3G23740, AT3G23910, AT3G23930, AT3G23955, AT3G23960, AT3G24110, AT3G24420, AT3G24518, AT3G24535, AT3G25030, AT3G25120, AT3G25130, AT3G25190, AT3G25233, AT3G25240, AT3G25580, AT3G25610, AT3G25660, AT3G25727,
AT3G25750, AT3G27027, AT3G27050, AT3G27150, AT3G27230, AT3G27330, AT3G27340, AT3G27390, AT3G27400, AT3G27835, AT3G28155, AT3G28310, AT3G28540, AT3G28610, AT3G28620, AT3G28820, AT3G28958, AT3G29075, AT3G29130, AT3G29240, AT3G29255, AT3G29431, AT3G29633, AT3G30230, AT3G30345,
AT3G30730, AT3G32036, AT3G32160, AT3G33528, AT3G33530, AT3G41761, AT3G41979, AT3G42660, AT3G42830, AT3G42850, AT3G43402, AT3G43490, AT3G43610, AT3G43833, AT3G43900, AT3G44171, AT3G44220, AT3G44760, AT3G44820, AT3G44830, AT3G44955, AT3G44960, AT3G45160, AT3G45230, AT3G45248,
AT3G45390, AT3G45420, AT3G45630, AT3G45810, AT3G45851, AT3G46240, AT3G46300, AT3G46690, AT3G46875, AT3G46880, AT3G46990, AT3G47150, AT3G47210, AT3G47347, AT3G47348, AT3G47400, AT3G47560, AT3G47570, AT3G47910, AT3G48060, AT3G48200, AT3G48550, AT3G48840, AT3G48980, AT3G49020,
AT3G49055, AT3G49060, AT3G49142, AT3G49150, AT3G49650, AT3G49930, AT3G49950, AT3G50040, AT3G50350, AT3G50620, AT3G50710, AT3G50780, AT3G50808, AT3G51070, AT3G51075, AT3G51290, AT3G51620, AT3G51632, AT3G51720, AT3G51870, AT3G52260, AT3G52480, AT3G52520, AT3G52580, AT3G52748,
AT3G52870, AT3G52900, AT3G53070, AT3G53170, AT3G53235, AT3G53690, AT3G53950, AT3G54070, AT3G54120, AT3G54150, AT3G54160, AT3G54270, AT3G54390, AT3G54410, AT3G54680, AT3G54780, AT3G56408, AT3G56430, AT3G56760, AT3G57072, AT3G57160, AT3G57210, AT3G57220, AT3G57400, AT3G57450,
AT3G57460, AT3G57710, AT3G57720, AT3G57830, AT3G57958, AT3G57965, AT3G58000, AT3G58150, AT3G58210, AT3G58320, AT3G58630, AT3G58730, AT3G58770, AT3G58800, AT3G59040, AT3G59080, AT3G59150, AT3G59210, AT3G59320, AT3G59330, AT3G59340, AT3G59350, AT3G59440, AT3G59540, AT3G59580,
AT3G59660, AT3G59670, AT3G59680, AT3G59730, AT3G60320, AT3G60510, AT3G60680, AT3G61111, AT3G61310, AT3G61610, AT3G61670, AT3G61790, AT3G61820, AT3G61825, AT3G61898, AT3G61950, AT3G61962, AT3G62040, AT3G62050, AT3G62110, AT3G62140, AT3G62270, AT3G62422, AT3G62460, AT3G62790,
AT3G62820, AT3G62930, AT3G62970, AT3G63070, AT3G63340, AT3G66652, AT4G00305, AT4G00320, AT4G00890, AT4G00893, AT4G00895, AT4G00910, AT4G00985, AT4G01130, AT4G01455, AT4G01460, AT4G01593, AT4G01600, AT4G01671, AT4G02410, AT4G02480, AT4G02620, AT4G02630, AT4G02800, AT4G02860,
AT4G03010, AT4G03140, AT4G03170, AT4G03566, AT4G03635, AT4G04180, AT4G04200, AT4G04460, AT4G04670, AT4G04953, AT4G04972, AT4G06490, AT4G07786, AT4G08170, AT4G08176, AT4G08530, AT4G08730, AT4G08740, AT4G08967, AT4G08990, AT4G09040, AT4G09160, AT4G09360, AT4G09500, AT4G09640,
AT4G09660, AT4G09880, AT4G09950, AT4G10390, AT4G10890, AT4G10925, AT4G11270, AT4G11910, AT4G11950, AT4G12140, AT4G12432, AT4G12690, AT4G12870, AT4G12950, AT4G13590, AT4G13600, AT4G13710, AT4G13990, AT4G14020, AT4G14090, AT4G14096, AT4G14190, AT4G14250, AT4G14342, AT4G14380,
AT4G14450, AT4G14615, AT4G15660, AT4G15700, AT4G16024, AT4G16140, AT4G16447, AT4G16470, AT4G16475, AT4G16695, AT4G16720, AT4G16807, AT4G16850, AT4G17240, AT4G17245, AT4G17565, AT4G17765, AT4G17960, AT4G18220, AT4G18425, AT4G18465, AT4G18500, AT4G18520, AT4G18590, AT4G18840,
AT4G18870, AT4G18930, AT4G18975, AT4G19180, AT4G19200, AT4G19220, AT4G19440, AT4G19460, AT4G19740, AT4G19830, AT4G20040, AT4G20095, AT4G20190, AT4G20300, AT4G20390, AT4G20430, AT4G20760, AT4G21240, AT4G21260, AT4G21520, AT4G21820, AT4G21895, AT4G21970, AT4G22212, AT4G22233,
AT4G22560, AT4G22730, AT4G22960, AT4G23040, AT4G23050, AT4G23390, AT4G23520, AT4G24060, AT4G24110, AT4G24420, AT4G24550, AT4G24710, AT4G25040, AT4G25835, AT4G25980, AT4G26130, AT4G26390, AT4G26483, AT4G26490, AT4G26660, AT4G26675, AT4G26950, AT4G27220, AT4G27240, AT4G27560,
AT4G27585, AT4G27590, AT4G27660, AT4G27745, AT4G27852, AT4G28100, AT4G28300, AT4G28380, AT4G28770, AT4G28775, AT4G28780, AT4G28800, AT4G28811, AT4G29033, AT4G29035, AT4G29450, AT4G29620, AT4G30020, AT4G30330, AT4G30350, AT4G30500, AT4G30770, AT4G30940, AT4G31000, AT4G31020,
AT4G31030, AT4G31100, AT4G31240, AT4G31248, AT4G31250, AT4G31265, AT4G31360, AT4G31460, AT4G31620, AT4G31640, AT4G31740, AT4G32140, AT4G32350, AT4G32600, AT4G32785, AT4G32820, AT4G33110, AT4G33160, AT4G33290, AT4G33440, AT4G33700, AT4G34540, AT4G34555, AT4G34588, AT4G34600,
AT4G34670, AT4G34881, AT4G35360, AT4G35370, AT4G35380, AT4G35720, AT4G35750, AT4G36140, AT4G36390, AT4G36750, AT4G36840, AT4G36860, AT4G36970, AT4G37080, AT4G37100, AT4G37180, AT4G37280, AT4G37380, AT4G37550, AT4G37660, AT4G37700, AT4G37860, AT4G37900, AT4G38670, AT4G38730,
AT4G38780, AT4G38781, AT4G38790, AT4G38840, AT4G39040, AT4G39380, AT4G39680, AT4G39700, AT4G39753, AT4G39840, AT4G39860, AT4G39985, AT4G40040, AT5G01020, AT5G01030, AT5G01140, AT5G01170, AT5G01250, AT5G01430, AT5G01440, AT5G01480, AT5G01980, AT5G02140, AT5G02330, AT5G02550,
AT5G02760, AT5G03310, AT5G03640, AT5G03660, AT5G03750, AT5G04267, AT5G04310, AT5G04380, AT5G04550, AT5G04680, AT5G04710, AT5G04980, AT5G05960, AT5G05965, AT5G05985, AT5G06470, AT5G06570, AT5G06670, AT5G06685, AT5G07040, AT5G07152, AT5G07260, AT5G07322, AT5G07360, AT5G07580,
AT5G07810, AT5G07940, AT5G08350, AT5G08480, AT5G08520, AT5G08650, AT5G08660, AT5G09345, AT5G09445, AT5G09620, AT5G09720, AT5G09800, AT5G10020, AT5G10040, AT5G10235, AT5G10278, AT5G10340, AT5G10350, AT5G10460, AT5G10570, AT5G10750, AT5G10760, AT5G10820, AT5G10830, AT5G10970,
AT5G10990, AT5G11020, AT5G11130, AT5G11360, AT5G11370, AT5G11410, AT5G11470, AT5G11475, AT5G11870, AT5G11900, AT5G11990, AT5G12190, AT5G12236, AT5G12280, AT5G12360, AT5G12470, AT5G12890, AT5G12970, AT5G13410, AT5G13760, AT5G13770, AT5G13880, AT5G14210, AT5G14370, AT5G14410,
AT5G15520, AT5G15640, AT5G15660, AT5G15670, AT5G15940, AT5G15948, AT5G15950, AT5G16010, AT5G16450, AT5G16567, AT5G16610, AT5G17270, AT5G17440, AT5G17600, AT5G17840, AT5G17847, AT5G17850, AT5G18130, AT5G18260, AT5G18310, AT5G18360, AT5G18470, AT5G18980, AT5G19060, AT5G19700,
AT5G19900, AT5G19950, AT5G19960, AT5G20700, AT5G20810, AT5G20840, AT5G20860, AT5G20940, AT5G21090, AT5G21910, AT5G22090, AT5G22180, AT5G22190, AT5G22210, AT5G22310, AT5G22430, AT5G22780, AT5G22791, AT5G22850, AT5G23155, AT5G23350, AT5G23360, AT5G23370, AT5G23390, AT5G23460,
AT5G23850, AT5G24155, AT5G24580, AT5G24620, AT5G25050, AT5G25240, AT5G25280, AT5G25410, AT5G25475, AT5G25840, AT5G26080, AT5G26100, AT5G26190, AT5G26200, AT5G26300, AT5G26620, AT5G26730, AT5G26740, AT5G26848, AT5G26912, AT5G27220, AT5G27830, AT5G28010, AT5G28237, AT5G28400,
AT5G29054, AT5G32460, AT5G33330, AT5G35050, AT5G35525, AT5G35698, AT5G35940, AT5G35950, AT5G36001, AT5G36190, AT5G37160, AT5G37310, AT5G37840, AT5G38070, AT5G38170, AT5G38760, AT5G38790, AT5G39380, AT5G39410, AT5G39770, AT5G39785, AT5G39850, AT5G40470, AT5G40600, AT5G40700,
AT5G40710, AT5G40720, AT5G40960, AT5G40970, AT5G40980, AT5G41250, AT5G41470, AT5G41550, AT5G41620, AT5G41685, AT5G41750, AT5G42146, AT5G42200, AT5G42330, AT5G42430, AT5G42504, AT5G42570, AT5G42655, AT5G42660, AT5G42720, AT5G42940, AT5G43180, AT5G43230, AT5G43390, AT5G43535,
AT5G43680, AT5G43745, AT5G43790, AT5G43960, AT5G44080, AT5G44150, AT5G44306, AT5G44565, AT5G44578, AT5G44720, AT5G44770, AT5G44910, AT5G45020, AT5G45310, AT5G45320, AT5G45540, AT5G45973, AT5G46080, AT5G46770, AT5G46850, AT5G47060, AT5G47150, AT5G47170, AT5G47180, AT5G47540,
AT5G47550, AT5G47730, AT5G47740, AT5G47790, AT5G47800, AT5G48385, AT5G48465, AT5G48470, AT5G48490, AT5G48630, AT5G48640, AT5G48650, AT5G48657, AT5G48660, AT5G48680, AT5G48800, AT5G48940, AT5G49170, AT5G49320, AT5G49334, AT5G49350, AT5G49410, AT5G49900, AT5G50010, AT5G50011,
AT5G50012, AT5G50150, AT5G50290, AT5G50780, AT5G50860, AT5G50915, AT5G51110, AT5G51190, AT5G51250, AT5G51260, AT5G51410, AT5G51570, AT5G51920, AT5G52280, AT5G52750, AT5G52850, AT5G52882, AT5G53020, AT5G53140, AT5G53144, AT5G53451, AT5G53570, AT5G53730, AT5G53740, AT5G53880,
AT5G54210, AT5G54531, AT5G54950, AT5G55050, AT5G55507, AT5G55530, AT5G55950, AT5G56040, AT5G56050, AT5G56060, AT5G56430, AT5G56520, AT5G56530, AT5G56690, AT5G56790, AT5G56880, AT5G56890, AT5G56975, AT5G57060, AT5G57130, AT5G57330, AT5G57710, AT5G57730, AT5G57887, AT5G58000,
AT5G58110, AT5G58120, AT5G58490, AT5G58610, AT5G58640, AT5G58900, AT5G59105, AT5G59130, AT5G59270, AT5G59360, AT5G59450, AT5G59770, AT5G60142, AT5G60150, AT5G60400, AT5G60553, AT5G60580, AT5G61090, AT5G61190, AT5G61330, AT5G61412, AT5G61680, AT5G61880, AT5G62080, AT5G62150,
AT5G62290, AT5G62576, AT5G62620, AT5G62660, AT5G62800, AT5G62820, AT5G62890, AT5G63020, AT5G63063, AT5G63135, AT5G63180, AT5G63930, AT5G64030, AT5G64150, AT5G64220, AT5G64341, AT5G64342, AT5G64343, AT5G65240, AT5G65250, AT5G65490, AT5G65660, AT5G66070, AT5G66370, AT5G66600,
AT5G66820, AT5G66930, AT5G67090, AT5G67170, AT5G67350, AT5G67460, AT5G67490, AT5G67550, ATARD2, ATAUX2-11, ATB' DELTA, ATBFRUCT1, ATCSLC08, ATDAD1, ATECP31, ATG18D, ATG18G, ATGP4, ATH1, ATHM3, ATHSP22.0, ATL3, ATL5, ATM, ATMAK3,
ATMPK13, AtMYB103, ATMYC1, ATPMEPCRD, AtS40-3, ATSAC1B, ATSERAT3;1, AtSPO22, AUF1, AUG4, AUR1, AXR4, BAK1, BAM3, BAS1, BBX12, BBX13, BBX14, BBX15, BBX19, bbx23, BBX26, BBX27, BBX28, BBX8,
BCAT7, BCE2, BEL10, BET10, BGAL1, BGAL3, BGLU2, BGLU47, BGLU7, BGLU9, BG_PPAP, bHLH121, bHLH39, BIP2, BLH11, BLI, BLT, BOB1, BON2, BPC3, BRG2, BRI1, BRL1, BRL2, BRX-LIKE3,
BSK11, BSK5, BSK6, BSK8, BT5, BTI2, bZIP16, BZIP27, bZIP4, bZIP5, BZIP53, bZIP70, BZIP9, BZS1, C/VIF1, CAB2, CAD1, CAM1, CAM4, CAM8, CAND1, CASP, CASP3, CB5-C, CBF4,
CCB1, CCMH, CCP2, cdc2cAt, CDF1, CDF2, CDPK9, CDS4, CDT1, CEN2, CERK1, CH1, CHIL, chr31, CHR38, CHUP1, CHX18, CHX21, CIB1, CIB5, CID12, CID4, CIPK8, CKX6, CLE14,
CLE16, CLE18, CLE22, CLE41, CLE44, CLE45, CLO4, CLP2, CLPB2, CLPR1, CLPS5, CML38, CNGC14, CNGC15, CNGC8, COBL2, COI1, COL9, cpHsc70-2, CPL5, Cpn60beta3, CRCK1, CRF4, CRF6, CRK1,
CRK18, CRK19, CRK2, CRK27, CRLK2, CRR6, CRY2, CSLA14, CSLD2, CSN5A, CSN6B, CSP3, CUC1, CUL1, CVP2, CYCA1;2, CYCB2;4, CYCB3;1, CYCP3;2, CYCP4;1, CYP51G1, CYP702A8, CYP705A12, CYP705A21, CYP708A2,
CYP709B1, CYP715A1, CYP71A13, CYP71A23, CYP71A25, CYP71B12, CYP71B5, CYP722A1, CYP72A7, CYP76C3, CYP76C5, CYP81D5, CYP81G1, CYP96A11, CYP98A9, CZF1, D27, DA1, DAC, DAD1, DAG1, DAR2, DBP1, DCL1, DCL3,
DDI1, DEL1, DEL2, DER2.1, DGK6, DGL, DGR1, DHDPS1, DIR1, DIR6, DJ1A, DML1, DMT2, DPB, DPE1, DPMS3, DRM1, DRNL, DSEL, DSS1(V), DTA4, DUF8, DWA2, DXR, EB1a,
EC1.2, ECIP1, EDA14, EDA16, EDA18, EDA21, EDA36, EDA9, EDE1, EDL3, EDR1, EEL, EFE, EGY1, EHB1, EHD1, EIF4A-2, EIF4A1, eIF6A, EIL3, EIN2, ELC-Like, ELF3, ELF4, ELF4-L3,
ELIP1, ELO1, emb1129, emb1441, EMB1467, EMB1865, emb1997, emb2204, EMB2217, EMB2279, emb2738, emb2746, EMB2794, EMB3011, EMB3105, EMB3144, ENDO3, ENGase85B, ENODL14, ENODL9, ENT6, EPF2, EPS1, ERD10, ERD4,
ERD6, ERF2, ESC, ETO1, EXL7, EXO70D1, EXO70E1, EXO84B, EXPA14, EXPA15, EXPB3, EXT3, F8H, FAC19, FAD2, FAF2, FAP2, FAS2, FBA4, FBH2, FIP1, FKBP13, FKD1, FLA11, FLA12,
FLA13, FLD, FLS6, FOA1, FOLB3, FRS4, FRS7, FTIP1, FUR1, FUT2, FUT8, G-TMT, G6PD5, GA2OX2, GA2OX4, GA3OX3, GAE4, GAE5, GAE6, GAI, GALT1, GAMMA-H2AX, GAMT2, GAT1_2.1, GATA23,
GATA3, GATA5, GATA6, GATL5, GAUT12, GBF6, GDCH, GH9B18, GH9C2, GID1B, GL3, GLIP3, GLP6, GLR2.2, GLR2.7, GLR2.9, GLR3.5, GLR3.6, GLTP2, GLU2, GLX1, GMI1, GNA1, GONST4, GPK1,
GPP1, GR1, GRF1, GRF6, GRP16, GRP23, GSH1, GSK1, GSL11, GSL12, GSTF4, GSTU10, GSTU23, GSTU25, GSTU3, GulLO3, GUS1, GUS2, GUT15, H2AXA, HA11, HAC2, HAT2, HAT3, HB-2,
HB1, HB20, HB22, HB25, HB32, HB33, HB53, HCT, HDA9, HDG1, HDG8, HEB1, HEMA3, HEMG2, HGO, HISN6B, HIT3, HK2, HLL, HOL1, HSD2, HSI2, HSL2, HSP60, HSPRO2,
HTA12, HTA2, HTA6, HVA22A, HVA22F, HXK3, HYH, IAA15, IAA2, IAA31, IAGLU, IAR4, ICK3, ICU2, IDD11, IDD12, IDD16, IDD7, IDH2, IDN2, IIL1, IMPA-5, IMPA-7, INT4, IP5PII,
IQD13, IQD14, iqd32, iqd33, IQD5, IREG1, IRT3, ITN1, J8, JAL31, JAL34, JMJ18, JR1, KAB1, KAN2, KAN3, KEA1, KIN10, KINESIN-13A, KLCR2, KNAT7, KNU, KT1, KUP6, LAC10,
LAC8, LARP1a, LAS, LBO1, LCR, LCR23, LCR27, LCR3, LCR56, LCR57, LCR66, LCR68, LCR69, LCR7, LCR8, LD, LDA, LEP, LETM1, LETM2, LHCB2.1, LHCB4.1, LHCB4.3, LIP1, LOG4,
LOG5, LOH2, LOJ, LOX3, LPP2, LPP4, LPPbeta, LPPepsilon2, LPR1, LSH8, LSM2, LUG, LUH, LUL4, LUP1, MAC3A, MAKR5, MAP65-1, MAPKKK5, MAPKKK6, MAPKKK7, MAX2, MBD9, MC1, MCA1,
MCM5, MEE32, MEE40, MEE65, MEKK1, MES11, MES16, MES18, MES7, MGH3, MGL, MIOX5, MIR157a, MIR159a, MIR160b, MIR166b, MIR166c, MIR166e, MIR167c, MIR390a, MIR395d, MIR397b, MIR398a, MIR399a, MIR399c,
MIR407, MIR418, MIR822, MIR837, MIR848, MIR857, MLO10, MLO12, MLO2, MMD1, MOD1, MOL1, MORF9, MP, MPK1, MPPalpha, MRL7, mSFC1, MSI1, MSI3, MSL6, MT2A, MT2B, MTO2, MUB1,
MUM4, MYA1, MYB102, MYB104, MYB111, MYB119, MYB16, MYB22, MYB5, MYB59, MYB68, MYB79, MYB80, MYB9, MYR1, NAC005, NAC007, NAC014, NAC028, NAC032, NAC047, NAC050, NAC052, NAC070, NAC073,
NAC075, NAC077, NAC096, NADP-ME2, NADP-ME3, NADP-ME4, NAP, NAP1;3, NAT7, NCLPP7, NDB1, NdhU, NDP1, NDPK2, NET1C, NET4A, NF-YA3, NF-YB11, NFU1, NFU3, NGA4, NHL12, NIK1, NIK3, NIMIN-2,
NIP2;1, NLP7, NMD3, NMNAT, NodGS, NPH3, NPH4, NPU, NPY3, NRAMP1, NRAMP2, NRP1, NRPB10, NRPB6A, NRT1.9, NRT2.3, NSP1, NTL, NTL9, NTMC2T2.1, NUDT3, NUDT8, NVL, OCT5, OFP1,
OFP17, OFP2, OFP6, OLEO3, ORP4C, OVA1, PAD3, PAD4, PAP14, PAP18, PAP19, PAP2, PAP20, PAP29, PARP1, PATL2, PBE1, PBL1, PDCB4, PDE135, PDE340, PDF2.1, PDIL1-5, PDLP1, PEI1,
PERK1, PG1, PGI1, PGIP1, PGK1, PGSIP1, PGSIP3, PHT1;5, PHT4;1, PHT4;2, PHV, PHYLLO, PIF3, PIN3, PIN4, PIN6, PIP1;5, PIP1C, PIP5K2, PIP5K9, PIS2, PK1B, PLA2-DELTA, PLC5, PLDALPHA3,
PLDDELTA, PLDEPSILON, PLDGAMMA1, PLIM2b, PLL1, PLR1, PLT2, PMAT2, PME3, PME38, PnsB4, POLGAMMA2, POR C, PP2-A1, PP2-A13, PP2-A2, PP2-B10, PP2-B12, PP2-B14, PPAN, PPC2, PPX2, PRA1.G2, PRA7, PRK1,
PRK4, PRK5, PRMT3, PRMT6, PROT2, ProT3, PRP4, PRS2, Prx37, PRXQ, PSD, PSK4, PSK5, PSK6, PSY1R, PTAC18, PTI1-4, PTL, PTM, PUB13, PUB17, PUB22, PUB43, PUM11, PUM18,
PUM4, PUP5, PUX2, PUX4, PWD, PWP2, PXY, PYD1, QWRF2, QWRF6, RAB8, RABA1d, RABA1i, RABA4B, RAC10, RAD23D, RAD4, RAD9, RALF23, RAP2.2, RBL14, RBL15, RCAR3, RCI2A, RCY1,
REM22, RGE1, RGF1, RGLG2, RGP1, RGP2, RHA1A, RHB1A, RHD1, RHM3, RIC6, RIP1, RIP4, RLK1, RLK4, RLP29, RMA2, ROC3, ROP9, ROPGEF10, ROPGEF11, RPL, RPL12-B, RPS2, RPS5B,
RPT2, RPT5B, RPT6A, RR2, RR22, RRP41, RSH2, RTFL10, RTFL19, RTFL2, RUG1, RUL1, RUP1, RUXF, RVE2, SAC51, SAG101, SAM1, SAP130a, SARK, SAUR15, SC3, SCE1, scpl20, SCPL27,
scpl28, SCPL32, SCPL45, SCR, SDF2, SDG14, SDP6, SE, SEC8, SEH, SEOa, SEOR1, SERK1, SERK2, SETH6, SEX1, SFH3, SGR5, SGR9, SHM7, SHV3, SHW1, SIP1, SIP2;1, SK1,
SK2, SK41, SKIP2, SKIP5, SKOR, sks18, SKU5, SLAH2, SLD2, SOG1, SOL1, SON1, SP1L4, SPC98, SPDS1, SPH1, SPK1, SPL15, SPL4, SPL5, SPP1, SPS2F, SPX1, SR, SRF6,
SRF7, SRS3, SRT2, ST2A, ST4C, STE1, STM, SUA, SUC5, SUP, SUS6, SUT4, SUVH1, SUVH3, SUVR2, SWEET9, SYP112, SYP42, SYTB, TAF2, TAPX, TAS1A, TAS1B, TASIR-ARF, TBL1,
TBL11, TBL27, TBL28, TBL32, TBL35, TBL36, TBL38, TBL42, TBL43, TCP20, TCP4, TES, TET5, TET6, TH9, THA1, THE1, Tic22-III, Tic32-IVa, TIFY8, TIR1, TLP-3, TLP3, TMT1, TOC120,
TOE2, TOM20-3, TOM22-V, TOPP6, TPD1, TPLATE, TPPE, TPPF, TPR16, TRM12, TRM13, TRM14, TRM15, TRM24, TRM31, TRP1, TRX1, TT12, TT16, UBC19, UBC29, UBC31, UBL5, UBP18, UGD1,
UGE1, UGE3, UGT71C3, UGT73B3, UGT75B1, UGT76E1, UMAMIT15, UMAMIT23, UMAMIT38, UNE12, UPL4, UTR1, UTR2, UVR3, VAMP713, VDAC2, VHA-A2, VLN2, VLN4, VPS28-1, VPS35C, VPS41, VPS46.2, VPS60.1, VTE5,
WAG1, WAVE2, WHY3, WIH1, WIH2, WIH3, WIP1, WIP3, WNK3, WNK5, WOX12, WOX13, WOX4, WOX8, WPP1, WRKY17, WRKY21, WRKY25, WRKY28, WRKY32, WRKY4, WRKY41, WRKY59, WRKY62, WRKY65,
WRKY8, WYR, XBCP3, XCP1, XCP2, XIF, XIG, XIJ, XIP1, XTH11, XTH14, XTH4, XTH8, XYL4, YSL3, YSL8, YUC4, ZAC, ZAT, ZF14, ZIF1, ZIGA4, ZPR1

Regulon: dof24 binding targets
Family: C2C2dof
GEO sample: GSM1925198
